Organism: Rattus norvegicus
Source: Rat Genome Database Pathway Ontology annotations
Evidence codes: IEA electronic annotation

Genes annotated directly (1):
- Ccne1 (cyclin E1): IEA

Further genes annotated to more specific terms (128):
- Ybx1 (Y box binding protein 1)
- Tsc2 (TSC complex subunit 2)
- Apaf1 (apoptotic peptidase activating factor 1)
- Mdm4 (MDM4 regulator of p53)
- Atm (ATM serine/threonine kinase)
- Perp (p53 apoptosis effector related to PMP22)
- Ppm1d (protein phosphatase, Mg2+/Mn2+ dependent, 1D)
- Bbc3 (Bcl-2 binding component 3)
- Zfp420 (zinc finger protein 420)
- Cyct (cytochrome c, testis)
- Ccnb2 (cyclin B2)
- Rpl23 (ribosomal protein L23)
- Yy1 (YY1 transcription factor)
- Tp63 (tumor protein p63)
- Csnk1d (casein kinase 1, delta)
- E4f1 (E4F transcription factor 1)
- Gsk3b (glycogen synthase kinase 3 beta)
- Csnk1g2 (casein kinase 1, gamma 2)
- Ppp1r13b (protein phosphatase 1, regulatory subunit 13B)
- Chek2 (checkpoint kinase 2)
- Ets1 (ETS proto-oncogene 1, transcription factor)
- Fbxo11 (F-box protein 11)
- Kat5 (lysine acetyltransferase 5)
- Ppp1r13l (protein phosphatase 1, regulatory subunit 13 like)
- Fas (Fas cell surface death receptor)
- Mdm2 (MDM2 proto-oncogene)
- Hipk2 (homeodomain interacting protein kinase 2)
- Gtse1 (G-2 and S-phase expressed 1)
- Cop1 (COP1, E3 ubiquitin ligase)
- Rrm2 (ribonucleotide reductase regulatory subunit M2)
- Serpine1 (serpin family E member 1)
- Adgrb1 (adhesion G protein-coupled receptor B1)
- Usp7 (ubiquitin specific peptidase 7)
- Gadd45b (growth arrest and DNA-damage-inducible, beta)
- Ccnd2 (cyclin D2)
- Ccna2 (cyclin A2)
- Rpl5 (ribosomal protein L5)
- Gadd45a (growth arrest and DNA-damage-inducible, alpha)
- Steap3 (STEAP3 metalloreductase)
- Tp53bp2 (tumor protein p53 binding protein, 2)
- Igf1 (insulin-like growth factor 1)
- Prmt5 (protein arginine methyltransferase 5)
- Ep300 (EP300 lysine acetyltransferase)
- Znhit1 (zinc finger, HIT-type containing 1)
- Bid (BH3 interacting domain death agonist)
- Sesn3 (sestrin 3)
- Rprm (reprimo, TP53 dependent G2 arrest mediator homolog)
- Sesn1 (sestrin 1)
- Pmaip1 (phorbol-12-myristate-13-acetate-induced protein 1)
- Rpl11 (ribosomal protein L11)
- Shisa5 (shisa family member 5)
- Pou4f1 (POU class 4 homeobox 1)
- Ccng2 (cyclin G2)
- Ttc5 (tetratricopeptide repeat domain 5)
- Ccnb3 (cyclin B3)
- Ei24 (EI24, autophagy associated transmembrane protein)
- Kmt5a (lysine methyltransferase 5A)
- Zmat3 (zinc finger, matrin type 3)
- Igfbp3 (insulin-like growth factor binding protein 3)
- Tp73 (tumor protein p73)
- Bax (BCL2 associated X, apoptosis regulator)
- Csnk1e (casein kinase 1, epsilon)
- Skp2 (S-phase kinase associated protein 2)
- Kat8 (lysine acetyltransferase 8)
- Kat2a (lysine acetyltransferase 2A)
- Pou4f2 (POU class 4 homeobox 2)
- Ccne2 (cyclin E2)
- Ccnd3 (cyclin D3)
- Sfn (stratifin)
- Pin1 (peptidylprolyl cis/trans isomerase, NIMA-interacting 1)
- Cdk4 (cyclin-dependent kinase 4)
- Cdk1 (cyclin-dependent kinase 1)
- Mapk8 (mitogen-activated protein kinase 8)
- Cdk6 (cyclin-dependent kinase 6)
- Csnk1g1 (casein kinase 1, gamma 1)
- Vdr (vitamin D receptor)
- Cd82 (Cd82 molecule)
- Nedd8 (NEDD8 ubiquitin like modifier)
- Atr (ATR checkpoint kinase)
- Rchy1 (ring finger and CHY zinc finger domain containing 1)
- Trim28 (tripartite motif-containing 28)
- Rpl5l1 (ribosomal protein L5-like 1)
- Ccnd1 (cyclin D1)
- Crebbp (CREB binding lysine acetyltransferase)
- Zfp385a (zinc finger protein 385A)
- Ccnb1 (cyclin B1)
- Siah1 (siah E3 ubiquitin protein ligase 1)
- Nfyb (nuclear transcription factor Y subunit beta)
- Gadd45g (growth arrest and DNA-damage-inducible, gamma)
- Muc1 (mucin 1, cell surface associated)
- Pten (phosphatase and tensin homolog)
- Rassf1 (Ras association domain family member 1)
- Mre11 (MRE11 double strand break repair nuclease)
- Casp8 (caspase 8)
- Sirt1 (sirtuin 1)
- Cdkn1a (cyclin-dependent kinase inhibitor 1A)
- Cycs (cytochrome c, somatic)
- Mapk9 (mitogen-activated protein kinase 9)
- Abl1 (ABL proto-oncogene 1, non-receptor tyrosine kinase)
- Huwe1 (HECT, UBA and WWE domain containing E3 ubiquitin protein ligase 1)
- Smyd2 (SET and MYND domain containing 2)
- Tp53 (tumor protein p53)
- Ptpa (protein phosphatase 2 phosphatase activator)
- Kat2b (lysine acetyltransferase 2B)
- Akt1 (AKT serine/threonine kinase 1)
- Ppp2ca (protein phosphatase 2 catalytic subunit alpha)
- Casp9 (caspase 9)
- Cdkn2a (cyclin-dependent kinase inhibitor 2A)
- Setd7 (SET domain containing 7, histone lysine methyltransferase)
- Hdac1 (histone deacetylase 1)
- Cse1l (chromosome segregation 1 like)
- Rrm2b (ribonucleotide reductase regulatory TP53 inducible subunit M2B)
- Csnk1a1 (casein kinase 1, alpha 1)
- Nfyc (nuclear transcription factor Y subunit gamma)
- Brca1 (BRCA1, DNA repair associated)
- Dyrk2 (dual specificity tyrosine phosphorylation regulated kinase 2)
- Nfya (nuclear transcription factor Y subunit alpha)
- Casp3 (caspase 3)
- Srebf2 (sterol regulatory element binding transcription factor 2)
- Chek1 (checkpoint kinase 1)
- Daxx (death-domain associated protein)
- Ube2d1 (ubiquitin-conjugating enzyme E2D 1)
- Serpinb5 (serpin family B member 5)
- Csnk1g3 (casein kinase 1, gamma 3)
- Mapk14 (mitogen activated protein kinase 14)
- Cdk2 (cyclin dependent kinase 2)
- Ccng1 (cyclin G1)
- Prkcd (protein kinase C, delta)

Pathway: G1/S DNA damage checkpoint pathway
Those pathways of DNA damage response that occur during the G1 phase.
Identifier: PW:0000095
Parent terms: is a cell cycle checkpoint pathway
Child terms with annotated genes: p53-dependent G1/S DNA damage checkpoint pathway (129)
